Organism: Homo sapiens
Source: DSigDB
Evidence: text mining of abstracts

Genes named with it (4):
- CYGB (cytoglobin): PMID 20159881, 23152742, 23519598, 23376975, 23423913
- CYP2C8 (cytochrome P450 family 2 subfamily C member 8): PMID 22409277, 20350128, 23215884, 21636598, 24251360, 20833980
- F9 (coagulation factor IX): PMID 20657677, 24072689, 23117725, 20186683, 22504514, 21925716
- PRSS53 (serine protease 53): PMID 22409277, 20350128, 23299853, 21636598, 24251360, 20833980

Compound: PHENPROCOUMON
